# CAKI2

Organism: Homo sapiens
Source: Harmonizome dataset DepMap CRISPR Gene Dependency
Set type: cell line
Association: gene-cell line associations by sensitivity of cell line to gene knockdown
Measurement: relative cell proliferation

Genes (1261):
LAPTM4A, RNF217, ARHGAP18, SFXN5, ADAMTS5, CLEC2A, FABP7, SAMD5, TMEM86A, OCEL1, RELL2, GRIP1, SLC6A15, TRAPPC10, PLD1, TRIB3, SPSB3, TRARG1, ARRDC5, SNTG2, ZNF860, SAXO6, FHIT, ADRA1B, FOXC1,
SUMO3, CDC42EP1, ABCB6, H1-3, NIF3L1, IFT70B, NUB1, TMT1B, C11orf24, FAM219B, COL9A3, UBQLN1, DVL3, TTL, HOXA1, FRMD1, BTNL8, PHF13, CHRNA10, FBLN1, CHGA, EPDR1, SHISAL1, FYCO1, GTSF1,
DYNLT2B, OLIG3, NCOA1, THUMPD2, HM13, LYZ, H3C6, SLC9A6, REX1BD, PRX, CREBL2, RAB32, ZNF260, AGBL5, C3orf80, SCTR, CDC42EP4, DDR1, RASSF1, ITGBL1, FGF20, TMEM205, C6orf58, NOX1, TMEM254,
SKIL, SCGN, FAXC, NTF3, CPE, SEZ6L2, PCMT1, STK35, SSNA1, MSRB1, HES3, POU3F3, BBOF1, SNAP91, KLK1, ROPN1L, IFIT3, TMED7, MYH13, STX10, OTOF, CRIM1, ADGRF4, TRMU, OR5I1,
SPAG16, C8orf88, TMEM186, DSC1, AKAP7, DISP1, GLIPR1L1, LGR5, OR10R2, ARHGEF10, MAIP1, CLDN11, CDC14B, ZNF585A, IZUMO4, GSDMD, BTN1A1, SLC37A2, ELF3, ZNF785, PROP1, GLMP, ARHGAP8, SELENON, DNAJC18,
IRAK3, RNF125, CEP20, RHBDL1, LAMA2, OLIG2, PSD4, ZC2HC1A, APOBEC3H, NME3, LNPEP, ABCG4, SMYD4, XCR1, ABHD16B, BCL7B, HLA-DPA1, GPR143, RNPEP, RAB4A, ALPK2, CLK1, GRM6, UBXN10, MS4A6E,
NAV3, TST, UTS2B, TFDP2, ESYT3, ARHGEF1, ALDH3A2, CLTB, FCRLB, PHC3, PAFAH1B3, INPP5E, STAT2, ASPDH, ABHD1, SLC35E3, PHKA2, HSD17B2, MYOF, NOAZFP, R3HDM2, PCDHGA9, NSG2, PGBDF, SMPD1,
KLHDC1, YBX3, CRTAM, AKAP10, ZNF202, PCGF6, PIGT, ITGA6, HRAS, PIGX, MELK, EDNRB, MARK1, RASGRF1, PTGR1, P3H4, PRDM14, RAB11FIP2, VSIG10L, PCDHGC3, PDE7B, ECHDC3, PIGN, TXNDC11, PPM1H,
OS9, ARSA, HOXD11, PRDX4, EFCAB6, HOXD10, GREB1, NHERF1, BICD1, EDN1, SPINK8, L3MBTL1, GRIA1, SLC2A12, CPEB4, NAB2, ANXA11, FRMPD1, ASPNAT, HOXC5, CYP4F11, CDCA7L, ADGRE5, UCK1, P4HB,
MFSD1, KICS2, CCDC160, C2orf15, NAGPA, H1-4, MST1R, NTSR2, USP13, LEPROT, LIN7A, ZNF101, MAMSTR, GPR157, PRDM5, EPHA5, SERTAD4, RIPOR3, GPATCH3, DSCAM, SLC17A1, RTL3, XKR7, SLC39A9, FBXO45,
CIROZ, PTRH1, TATDN3, HOXB9, RALY, SLC17A4, TAS2R50, PEX14, C12orf56, NXNL2, PLEKHJ1, CYP3A4, TMEM38A, KCTD18, ANTKMT, C18orf63, CPLANE2, GABBR1, PCDHAC1, BTBD7, SDC4, HSD17B1, KIF13A, MINDY4, WDR54,
MMP7, LMBR1, CCRL2, PCCB, TSPAN32, C1QTNF8, KLK13, LSM14B, LONRF1, HCFC1R1, KIF1B, HOXC10, CPT1B, RPRD1A, SYNGR1, VAT1, MRM1, RAD51AP2, NECAP2, HCK, GAREM2, SPINDOC, GDPD4, SCML2, LRRIQ1,
CCNJL, APC2, FXYD2, PARP3, RRAGB, ADRB2, DUSP13B, SEMA3A, ALX1, DBP, NME5, ECI2, BCDIN3D, JKAMP, MAFK, TNK1, EEF1AKMT3, TMEM185B, TGIF2LX, KLF7, LETMD1, ZBTB21, SPACA1, TEX11, ACOT7,
GDPD1, SNRPN, NPPC, ZNF816, TMEM240, PANK2, SAMD11, GAA, SERPINB7, SLC20A2, SETD3, PCDHGA11, CIMAP1B, KIAA0408, ZNF106, MAN2B2, ECE1, TRMT61B, RAB13, UQCC4, MFSD11, CAMK2N1, MTRES1, CHN2, DNAJC10,
NFE2L2, ASCL5, GAN, OR5T2, PIRT, C6orf52, CPA2, PSCA, ADAM7, MTRF1, ARPC5L, ABHD13, RAB3A, GNAI1, BORCS5, CTSV, WNT4, PKN1, PPID, VMO1, RASL11A, METTL25, SCHIP1, OPN4, PRSS38,
ZNF850, SNORC, FLNC, BMP6, N4BP2L2, C20orf144, RAPGEF2, SSTR5, ENPP1, TREX1, EME2, PLEKHF2, PTGS1, VAX2, PARD3, TCEANC, GPR12, KRTAP19-5, ITGA4, SLC35F2, ARL6IP5, RFXANK, IL12RB2, HOXC11, NRGN,
MARCHF4, STX2, MSRA, GLT8D2, FLT4, ACADVL, PLPP4, SP8, RGS10, GOLIM4, TXLNA, SLC38A11, ATP1B4, UPP2, DMPK, KBTBD6, SCN9A, FHL1, XXYLT1, SPHK1, CIMIP2A, NKX2-5, PHF20, OAZ1, OR1N2,
DGKB, CEP76, ZNG1A, MRGPRX4, C2orf76, ZNF346, BHMT, MAML1, ARG1, AKAP1, CCDC50, MVB12A, MKKS, FAM20B, GREM2, GAD1, CALML6, NLGN2, RTN4R, H3C1, ARL4D, B4GALNT1, SLC16A3, ASB6, DFFA,
PHLDA2, PADI3, PHLDB3, OTC, TPRG1L, HDDC2, KLHDC9, NR0B2, AGTR1, C2orf69, TOMM40L, GAMT, FAM174C, ATXN7L3B, CPPED1, USP20, SDK1, P4HTM, CDKN1C, CLEC7A, CTTNBP2NL, FBXO36, TPP2, C10orf53, ZNF695,
TRIM38, MYL3, HSPA4L, ZNF580, SCAPER, TXNDC5, DHRS3, TYW5, G6PC3, LACRT, RRAS, PPP1R3D, CRELD1, H3C3, DIABLO, NAPRT, NOCT, DYNC2H1, ABCC1, ICOS, SLC19A3, CRISPLD1, PIGS, MYL1, PSMB9,
SH3GLB1, DOK6, CCDC62, LAMC1, GGA1, FIMP1, RARB, FAH, CTDSP2, OGFOD1, PIGO, HOXB5, PXMP2, H2BC18, NAP1L5, S100A14, TSTD1, NPTXR, UBE2O, ZNF324, BPNT1, EFR3B, SFN, SPAG4, LAMB1,
RECQL, PTH2, DEDD2, SNAP47, PCDH10, ERBB4, CENPF, TRAK2, LRRC56, AIMP1, MMP19, DEFB131A, GNG8, CHD3, NAGK, CCDC125, C4orf33, RD3, IGFLR1, MOK, DIP2B, FAHD1, ANKRD40, LBH, ABHD16A,
OSCAR, PPP1R1A, MSI2, PDK3, C6orf62, TYMP, GRB14, GPAA1, KCNG3, SYT1, TCFL5, GARIN1A, EHD3, ZNF793, MFAP2, ARPP19, HYAL2, AFAP1L2, CREG2, C1orf35, RAB23, PIWIL2, GRAMD4, SMIM7, NPHP3,
CDCP1, GLRB, OSTN, HELT, GJA5, FXR1, PFKFB4, FADS3, HAT1, TEX15, CDH2, RAD21L1, HYI, MAFG, ISL2, CYP27B1, ATF1, CATSPER4, PDGFA, CAMK2N2, FMN2, RUFY1, ATG2B, FKBP7, MKRN1,
CALCB, CPNE3, CACNA1I, STEAP2, TBC1D10B, DSP, KRTAP1-1, CD164, CCDC178, NCKAP1L, ZNF227, ATP13A2, COQ10A, PRKCI, PARD6B, APOBEC3B, LARP6, LRRC8D, INPP4B, ETFB, TMEM109, IL18, PHPT1, GPR179, TMEM139,
CD55, STUB1, ZIC5, LMO7, ZZEF1, OR6T1, GNPDA2, SCAND1, COPS9, FCHO1, SLC33A1, BHLHE40, HNF1B, FADD, NECAP1, GPATCH2, CST8, MARCHF9, NEU1, PCDHGC5, TMEM256, FBXO44, ID4, SYDE2, ZNF791,
IDI1, CFAP58, BMP2, RAP2A, SAPCD2, STPG1, WNT3A, C8orf76, SAR1B, CITED2, SGTA, TMEM200A, TNS3, PIKFYVE, ME1, SERPINA1, STOX1, PRR7, GAS2L2, ARL6IP1, TRIOBP, ELF4, RNF41, LPIN3, GALNT2,
SFRP5, BTBD10, JRKL, OR4P4, MCCD1, CHRND, DYNC1LI2, PRTFDC1, STAMBPL1, DENND4B, KLHDC10, ZNF148, KRTAP23-1, TTC3, MYG1, OBI1, GPAT3, IFNA10, FEZ2, KIAA1586, SLC12A6, LY6K, DEFB115, OR10G4, TOGARAM1,
PZP, PCIF1, HOXB8, BRI3BP, GPR84, ARHGAP9, SIK1, SLC7A14, ADAMTS1, ZCCHC4, AHI1, ATF6B, NOS3, EFNA4, LOXL3, KLK4, OR5M3, CLEC3A, FUCA2, POFUT4, SMCR8, CAPN2, OR9I1, ZSCAN32, LDLRAD3,
MUC4, KIF2C, C12orf60, JAK3, PCGF2, TCF19, KCNAB1, PIM3, CCDC33, C11orf65, KIF17, CCND3, GLI4, EEF1AKMT4, TFF3, C1orf159, CFAP263, SETX, UBE2E3, E2F2, AP1G2, RDM1, ACSL6, ITGB3, SACK1F,
PCDHA13, NLGN1, TAAR5, CHRNA1, RGCC, LRRTM4, FAM47C, CRACD, CLEC4A, TMEM33, CEP295NL, SIGLEC6, OFD1, DTHD1, RASL12, ISM1, SCG2, ASIC4, AKR1C2, DRC1, NUDT16, TM9SF4, MPPED2, SLC15A3, BRCC3,
TDRD3, MRS2, MICA, ARL6IP6, PCDHGB3, MEIS1, C18orf54, KIAA0586, GALC, HK3, ISYNA1, RITA1, STARD3NL, SPATA21, RAB5A, DRGX, SHTN1, HECW1, C15orf61, RIMBP2, RNF214, TRIM15, NUDT12, KCNN1, ANKK1,
EPHA4, HLA-E, MFNG, CPEB2, CAMKMT, SOCS7, TMEM158, MIER1, NFKBIZ, MASP1, TMEM121B, GUCY1A1, SSH2, CPNE1, SIMC1, PXYLP1, OR2B6, IFNAR1, POM121L2, TMEM212, MYO18B, CEBPB, RGS2, HPS3, DRD1,
ZNF776, MTCL1, PPIL3, TAB1, USP19, BNIP3, RHOF, CERK, ATPSCKMT, ANGPT2, DYRK3, FASTKD3, GNG2, GABRD, CAMTA1, SLC22A23, CCNYL1, PAXX, UCHL3, CFAP184, UBE2Q1, ITPRID1, PLS1, DERA, HLA-A,
GPR27, ARPC5, DNAH11, LIN9, GRK5, BTN3A3, DBNDD1, GARIN3, SPACA9, CCR10, CKAP2, NRIP1, SORCS2, ACOT9, TMEM161B, NID1, SLC25A47, SIM2, ZNF45, AACS, ZNF616, MPP4, ADSS1, UAP1, TENT5D,
FOXF2, OR1I1, HES4, GPT, DEFB110, C2CD2L, MAST1, KLF13, LRRC34, DEFB127, ZNF250, STAC3, KCNK2, PLCE1, VWA5B2, HSD11B2, KIF5A, TEX12, IQCC, ZDHHC17, GPX8, C10orf90, SERPINB13, FAM131A, H1-2,
SOWAHD, DCUN1D5, ZNF311, TMEM259, ANKRD39, ANKRD50, EPM2AIP1, H4C16, SPAG8, TMEM192, APH1B, LCTL, HIBADH, TRDMT1, CLEC4F, C16orf95, LAP3, CD68, CA13, CPEB1, FBXW10B, PDE4C, CIB2, CCN5, SGCG,
RBMS1, TEX22, TNFRSF12A, AIG1, GLS2, TRAF7, LAMA3, PTPN18, NDRG4, EPC1, DHRS11, CASP9, LUZP2, NECAB3, NCOR2, B4GALT5, PBX2, TENM3, DNAJC30, SLC5A1, PLPP2, CLCN1, CTNNAL1, SMG8, KISS1R,
INHBE, ZNF182, GIPR, ODF4, IFT70A, DKK3, RDH10, SAFB2, ALG5, CCSAP, RABL6, GCM2, SLFN12L, FKBP11, ARHGEF16, PKNOX2, EPHB2, OR2V2, RGR, ITSN1, ABCA1, NUDT22, CLEC14A, ANO4, SLC39A8,
PDGFC, H4C7, PAPLN, CDON, GTSE1, MOB2, SMIM2, MYADM, NME7, LACTB, SH3BGRL, DNAAF9, POPDC3, EFNA3, EML2, RAB40C, TRANK1, TEX46, FAM221A, LGALS7B, BCHE, SUGP2, PRTN3, TIGAR, WNT7B,
FAAP20, YIPF2, ERICH6, ZNF331, MYO18A, UBE2E1, SH2D7, OR2A5, STOX2, KIF3B, SPHK2, RTL10, ATOSB, ATG101, SLC39A11, PDE6D, SERPINB3, RSAD1, UBE4B, TRIM49B, FAF1, IL33, OR10K1, ATCAY, YWHAB,
SAMD12, CXorf58, CD83, PTPRM, ABHD15, PEX3, ZSWIM2, GDPD2, CATSPERD, LGALS3BP, PAPPA, TRAPPC9, KCNK4, PTK6, SMAD3, PCDHA11, BIK, PYM1, SOCS4, CLEC4E, BCAS3, NPY, GFOD1, MORC4, TNNI3,
CSKMT, CBLN2, ADCK2, ANP32E, PROM1, DEAF1, KLHL42, GPR37L1, ABHD8, ERC2, SPRY4, SAMD15, PCDHAC2, PDZD8, ELMO2, LIX1, NR4A1, SHARPIN, ZNF75D, UBQLNL, VASH2, SMARCD2, SPAG7, DUS4L, PRDX5,
BCL2L12, SELENOS, ODAD3, ATP23, RNF222, GATAD2A, CELA1, ABR, GNRH1, AK9, LHX9, LIAT1, TWSG1, RANBP17, DNAJC16, SLC35E1, DHX57, SLC25A42, CTNNBIP1, ALG12, HOXD8, SETD5, ZSCAN20, CENPX, SPEF1,
CIC, STK11, CDHR5, MAST2, DUSP3, AMMECR1, METTL21C, RFX3, PEX1, DNAH7, PAQR9, EFCAB14, MS4A14, PCDHB6, ANKRD17, NTMT2, ZNF567, TMEM50B, S100A3, UTS2R, UBE4A, RHOD, WIF1, LGALS14, LRRC70,
RBM34, EPS8L1, MUC20, WASHC3, RASGRP4, MALT1, XPNPEP2, ZDHHC3, GCFC2, TAMALIN, CCNB3, KRTAP20-2, ADAM9, UHRF2, RAB15, GLIPR1, UXS1, SDF2, HOXA11, METTL15, MTDH, WHR1, GIPC3, OTUD6A, OR6S1,
HYAL1, CLIC3, DAND5, MTMR11, RALB, PRR23B, ZNF417, LST1, VAV3, RABEP1, YWHAG, FOXN3, HEBP2, ZNF132, CORO6, ABCD1, SMAGP, TRIM63, TAF7L, CES4A, VEGFD, HSPB9, SLC25A13, ZSCAN18, SLC35D4,
SESN1, LPO, BAG3, LIPC, SERF2, PYCR2, TRIB2, CSNK1G1, DAOA, DACT3, RDX, AP1S2, CALCRL, ACTL10, FZD9, CC2D2A, GPR160, CCL24, LRRC8E, SLAIN2, RAD23A, SGCA, ABHD12, VWA1, ZNF415,
CIAO2A, NSMF, BMP1, KIF22, RDH5, HSD17B8, SH3BGRL3, TBC1D17, SV2B, PSEN1, GAGE12H, VSTM2A, HAGH, EMX1, NKAPL, OR4S2, CEACAM1, RNF19B, USP45, DUSP1, ANKZF1, WEE2, SCN2A, LCMT2, RNF26,
ITPKC, IL17RD, TBC1D20, KMT2B, FXR2, CYTIP, BRK1, ZFAND3, CNTN6, KDELR1, TNFRSF17, MCU, SLC35A4, VWA5A, ZNF324B, STS, SLITRK2, PADI1, RBBP9, RBM5, DNAH2, RAC3, NPY1R, MAN2C1, CNIH2,
GABRA6, GATM, GCDH, SLC25A43, SLC5A7, UST, GSTO1, SRC, GASK1B, PIGF, DDX43

Link: https://depmap.org/portal/cell_line/ACH-000234
